dGMP metabolic process
Xenopus laevis, Gene Ontology annotations

The chemical reactions and pathways involving dGMP, deoxyguanosine monophosphate (2'-deoxyguanosine 5'-phosphate).

Identifier: GO:0046054
Synonyms: dGMP metabolism
Parent terms: is a purine deoxyribonucleotide metabolic process; is a purine deoxyribonucleoside monophosphate metabolic process
Aspect: biological process
Evidence codes: ISS sequence or structural similarity

Genes annotated directly (1):
- nt5c2.L (5'-nucleotidase, cytosolic II L homeolog): acts upstream of or within, ISS
